Organism: Mus musculus
Source: Gene Ontology annotations
Aspect: molecular function
Evidence codes: IBA biological aspect of ancestor; IDA direct assay; IEA electronic annotation; IMP mutant phenotype; ISO sequence orthology; ISS sequence or structural similarity

Genes annotated directly (2):
- Adrb2: enables, IMP PMID:11171998; IDA (occurs in lung) PMID:11557593; IMP PMID:18056263; IDA PMID:2834198; 8 more
- Gpr88: enables, ISS; IEA; ISO

GO term: beta2-adrenergic receptor activity
Combining with epinephrine or norepinephrine to initiate a change in cell activity via activation of a G protein, with pharmacological characteristics of beta2-adrenergic receptors.
Identifier: GO:0004941
Synonyms: beta2 adrenoceptor
Parent terms: is a beta-adrenergic receptor activity
